Organism: Homo sapiens
Source: Probes & Drugs

Targets (10):
- CA1 (carbonic anhydrase 1): biochemical pActivity 8.15
- CA12 (carbonic anhydrase 12): biochemical pActivity 8.82
- CA13 (carbonic anhydrase 13): biochemical pActivity 7.96
- CA14 (carbonic anhydrase 14): biochemical pActivity 8.39
- CA2 (carbonic anhydrase 2): biochemical pActivity 7.92
- CA4 (carbonic anhydrase 4): biochemical pActivity 6.84
- CA5A (carbonic anhydrase 5A): biochemical pActivity 7.02
- CA6 (carbonic anhydrase 6): biochemical pActivity 6.87
- CA7 (carbonic anhydrase 7): biochemical pActivity 8.19
- CA9 (carbonic anhydrase 9): biochemical pActivity 8.89

Compound: PD004580
